# CTD-2589H19.4

Organism: Homo sapiens
Source: miEAA, NPInter mature

microRNAs (19):
hsa-miR-185-3p, hsa-miR-199a-5p, hsa-miR-199b-5p, hsa-miR-29a-5p, hsa-miR-29b-2-5p, hsa-miR-31-5p, hsa-miR-3129-5p, hsa-miR-320b, hsa-miR-320c, hsa-miR-320d, hsa-miR-330-3p, hsa-miR-33a-3p, hsa-miR-362-5p, hsa-miR-4306, hsa-miR-4429, hsa-miR-4644, hsa-miR-500b-5p, hsa-miR-590-3p, hsa-miR-876-5p
